integrin alpha10-beta1 complex
Homo sapiens, Gene Ontology annotations

An integrin complex that comprises one alpha10 subunit and one beta1 subunit.

Identifier: GO:0034680
Synonyms: alpha10-beta1 integrin complex
Parent terms: is a integrin complex
Aspect: cellular component
Evidence codes: IBA biological aspect of ancestor; IDA direct assay; IPI physical interaction

Genes annotated directly (2):
- ITGB1 (integrin subunit beta 1): part of, IDA PMID:24823363; IPI PMID:9685391
- ITGA10 (integrin subunit alpha 10): part of, IDA PMID:24823363; IPI PMID:9685391; IBA
